Organism: Mus musculus
Source: Enrichr library Allen Brain Atlas
Set type: genes expressed above or below the brain average in a brain structure
Resource: http://www.brain-map.org/

Up-regulated or higher (301):
Fuca2 Cdk2 Tmem121 Nudt18 Arhgap1 Hspa13 Spaca4 Pa2g4 Pdgfb Hspbp1 Ss18 Brd1 Snapc1 Dyrk1a Smndc1 Cfp Csn2 Asnsd1 Pm20d2 Figla Morn4 Ogfod2 Rbm45 Mbd3l1 Cpa4
Abca13 Vhl Polr2k Cd72 Uxt Dedd Syt4 Adrm1 Tmem229a C12ORF73 Usp47 Syf2 Ndst3 Foxj2 Atxn7l3b Gins2 Nfxl1 Fer Tmem240 Plpp7 Wipi2 Bank1 Adam10 Mzf1 Ube2e3
Plekhm3 Chrna2 Snx10 Ifit1 Nos3 Atl1 Ddx50 Ltk Tmem63c Hoxb4 Ndufc2 Entpd8 Pip5k1a Gnl1 Tmem127 Ffar3 Polr1h Igdcc3 Plekha3 Frmpd4 Arvcf Naa25 Taf4 Or4q3 Gatc
Agbl3 Lama4 Zmynd15 Aurkc KIAA2026 Tmem64 Tnfrsf13c Ifrd1 C17ORF75 Agr2 Pcdha10 Klhl36 Mrm2 Alpk3 Tfr2 Fam124a Higd1c Prkn KIF4A Dhx57 Usp37 Tle2 S100a6 Tes Zfp516
Tulp3 Il1rn C1d Armc1 Myo3b Pak1ip1 C3ORF17 Tarbp2 Cotl1 Kcng3 Dnajc13 Nudt16 Bpifa2 Rdm1 Clec1a ZNF565 Cdk13 Mphosph10 Ptprh Rab20 Blvrb Fhod3 Evi5 Shisa5 Smg1
Mpzl3 Aipl1 Echdc2 ZNF292 Dok3 Ccnj Nlgn1 Slc35f5 Crabp1 Cst6 Ahctf1 Ube2d3 Pfdn4 Bsdc1 Gtf2h3 Aqp8 Bak1 Or51i2 Rtl6 Gpr19 Gspt2 Obi1 Ctdp1 Rorc Gtpbp4
Aco1 Tmem175 Gbp2 Chka Ccdc125 Adgrf1 Tprg1 Slc16a8 Tesk1 Intu Wbp2 C9ORF131 Elp1 Ube2d1 Tnnc1 Pik3c2g C17ORF80 SLCO1A2 Lgals12 Wnt7a Casc3 Cdk2ap2 C4ORF46 Sec61b Serpina12
Mbd4 Ep300 Man2b2 Slc30a10 Cnrip1 Rbm19 Trak2 Pacs1 Neurog2 Gbx1 Abi1 Yy1 Med11 Chrna9 Ube2o Zscan21 Fut7 Ophn1 Sgsm3 Tbk1 Abcc5 Creg2 St6gal2 Klhl18 Chd1l
Man1b1 Palm3 Rer1 Ccdc15 Tnfaip2 Rit1 Bmp2 Cdh10 Ndufa2 Heg1 Polr1d Fubp3 Ipo5 Mbip Qtgal Cd2ap Fxyd5 Frem2 Xpnpep1 Oxa1l Trim21 Nipsnap2 Pcdh10 Treml1 Dnmt3l
Ephb6 Zfp786 Palmd Ly9 Tox Clec4a2 Fzd6 Svop Sec61a2 Zfp775 Klhl21 Smyd3 Sft2d1 Cdyl2 CLEC18B Decr2 Atp9a Timm22 Vmp1 Rnf186 Dpys Kpna4 Pkmyt1 Asb7 Vps4b
Ubap2 Susd5 P2ry12 Neo1 Ostm1 Pmepa1 ZNF839 Prom2 Capn5 Tbc1d14 Ulk3 Myl4 Marveld1 Btg4 Tubgcp2 Ube4a C12ORF50 Cog3 Tm2d2 Slc26a3 Slc12a1 Nup98 Chsy3 Tra2b Sec61g
Tpd52 Fech Raph1 Prdm4 Smurf2 C14ORF180 Mcph1 Eapp Nup205 Bbs1 Lztfl1 Ccl17 Mrps34 Plk4 Ikzf3 Foxk2 Fbxl12 Smarca4 Tmem94 Doc2a Rack1 Btn2a2 Dmac2l Otud4 Col13a1
Klhl10

Down-regulated or lower (300):
Gpx1 Abhd4 Cdc45 Tacr3 Tspan2 Vwa2 Tmem38b Rps24 Hmgcs2 Peg10 Tmem204 Igsf10 Cyp1a2 Rassf1 Wnt1 Ublcp1 Gmps Tbrg4 Pla2g7 Ca2 Cd82 Mrps24 Parp16 Elovl5 Ndst4
Id4 Vsx2 Sned1 Ush1c Tmem14c Tmem125 B4galt4 Tmem63a Ca14 Pacs2 Mrgprf Cryab MGC50722 Irag1 Pdlim2 Dbi C7ORF34 Sox10 Ltb4r1 Ttc12 Sigmar1 Cox6b2 Nhlh2 Slc12a2 Lrrc32
Rab30 Kif13b Eml6 Mme Bfar Pomc Exosc3 Mobp Rgs3 Qki Slc39a14 Atic Plekhb1 Fnta Trim59 Naga Adss1 Myo1d Qdpr Dcaf10 Tmprss4 Nxph4 Cfap57 Psmd10 Gpr84
Mcf2 Mrps35 Mog Zbtb20 Opalin Tmem126b Fam111a Bbs10 Selenop Sema6a Sema3f Cenatac Cmtm5 Cdkn2d Tns1 Nacc2 Gins4 Ift52 Vdr Tmt1b Osmr Ecel1 Padi6 Inpp4b Glis3
Tanc1 Aldh1l1 Slc17a6 Pdk3 Glul Mex3a Slc25a33 Unc5b Nfkbie Xrcc6 Slc28a2 Aga Sema6d Btd Abhd14b Slc25a24 Klhl1 Ccdc8 HIST1H2BI Cox10 Dtx3l P2rx5 Rab27a Gabrg1 Tspan9
Rassf4 Fkbp14 Sdsl Pcdh9 Fam178b Slc4a4 Mag Lamb2 Fgfr3 Mmp28 Evi2a Cldn11 Plekhh1 Vwa1 Dlk1 Kcnj10 Dpysl4 Ppp1r14a F2r Cd93 Fbln1 G3bp1 Carhsp1 Il6st Ccdc127
Gjc3 Retn Ttll3 Tgfbr3 KIAA0020 Pcdhb16 Map2k6 Polr3e Nit2 Cdh23 Bmp15 Gfi1 C14ORF37 Pla2g10 Scara5 Fgfr1 Cat Ptgds Aspa G6pc2 Ppcs Klhl8 Rnf185 Klb Endod1
Slc4a2 Acsbg1 Marchf2 Rab9b Rec8 Lrsam1 Fgfr2 Nol11 Prmt7 Pde3a B3galt5 Pou2af1 Satl1 SERPINB1 Osbpl6 Kank4 Dolk Tln2 Slc6a9 Mc1r Pramel13 Ctps1 Mtmr10 Slc34a2 Fam199x
Lig1 Stard9 Csrp1 Tnni1 Gpld1 Prlr Gsto1 Orc3 Slc38a4 Kifc1 Rabl2 Kif5b Rcan3 Mettl6 Gltp Arhgef40 Rgs10 Siah3 Slc38a1 Clic6 Naaa Bcl2l12 Serpina6 Commd5 C11ORF53
Nrf1 Prokr2 Rhbdf2 Cyp26b1 Mtrr Cmtm7 Atp5pf Plekhg3 Ppox Tubb4a Igf2bp1 Stard10 Itpripl1 Zng1 Prkca Abhd3 Nudt21 Usp54 Chrm2 Zfp423 Thsd1 Fa2h Frmd4b Cachd1 Adipor2
Aimp2 Hmg20b Ttyh2 Adm Hcn2 Itgb4 St8sia6 Crot Tmem219 Gcnt3 Prr5l Bend6 Gatm Guca2b Tyw1 Map3k8 Crem Il22ra1 Lama1 Foxr2 Map3k6 Chdh Arrdc3 Otoa Lim2
Ifng Bcam Aifm2 Plp1 Wnt10b Arhgap22 Calml4 Zfp92 Znhit6 Frmpd1 Ccdc137 Slco4a1 Mepce Glp1r Ciao1 Tssk2 Neu2 Sun2 Gckr Rbms3 Pnpla7 Zdhhc20 Blmh Frrs1 S100a16

Gene set: Prelimbic area, layer 2/3
